FECH
Homo sapiens, Enrichr library BioPlex 2017

Set type: proteins that physically interact with the named protein or belong to its complex
Resource: http://bioplex.hms.harvard.edu/

Genes (21):
CLUH, TIMP2, NIT1, FMC1, MCCC1, RCBTB2, ATPAF2, TMOD4, GNA15, PPP2CB, SIRT3, TMOD3, CYP1A2, UQCC1, NELFB, NELFCD, PDK2, MMP26, HSPD1, NELFE, PGRMC1
